# PD085101

Organism: Homo sapiens
Source: Probes & Drugs

Targets (4):
- CTSB (cathepsin B): biochemical pActivity 5.73
- CTSK (cathepsin K): biochemical pActivity 8.92
- CTSL (cathepsin L): biochemical pActivity 5.62
- CTSS (cathepsin S): biochemical pActivity 6.18
